# GIP

Organism: Homo sapiens
Source: Harmonizome dataset Pathway Commons Protein-Protein Interactions
Set type: interacting protein
Association: protein-protein associations from low-throughput or high-throughput protein-protein interaction data
Measurement: association by data aggregation

gastric inhibitory polypeptide. This gene encodes an incretin hormone and belongs to the glucagon superfamily. The encoded protein is important in maintaining glucose homeostasis as it is a potent stimulator of insulin secretion from pancreatic beta-cells following food ingestion and nutrient absorption. This gene stimulates insulin secretion via its G protein-coupled receptor activation of adenylyl cyclase and other signal transduction pathways. It is a relatively poor inhibitor of gastric acid secretion. [provided by RefSeq, Jul 2008] (NCBI Entrez Gene Database, 2695)

Genes (11):
- DPP4 (dipeptidyl peptidase 4)
- FAP (fibroblast activation protein alpha)
- FFAR1 (free fatty acid receptor 1)
- GIPR (gastric inhibitory polypeptide receptor)
- GPR119 (G protein-coupled receptor 119)
- PCSK1 (proprotein convertase subtilisin/kexin type 1)
- SEC11A (SEC11 homolog A, signal peptidase complex subunit)
- SEC11C (SEC11 homolog C, signal peptidase complex subunit)
- SPCS1 (signal peptidase complex subunit 1)
- SPCS2 (signal peptidase complex subunit 2)
- SPCS3 (signal peptidase complex subunit 3)

Link: http://www.ncbi.nlm.nih.gov/gene/2695
